Organism: Homo sapiens
Source: DISEASES (Jensen lab), experiments channel; confidence from 1 to 5

Genes annotated directly: confidence 2, TIGA (16):
IL1RN HOXD11 HOXD4 PAX8 EVX2 HOXD9 HOXD12 HOXD3 PSD4 HOXD13 MTX2 HOXD8 MRPS22 HOXD1 HOXD10 PRR23C

Genes annotated directly: confidence 1, TIGA (8):
GMFG IFNL1 IFNL2 IFNL3 LRFN1 NCCRP1 PAK4 SYCN

Term: ovarian mucinous adenocarcinoma
An ovary adenocarcinoma that is characterized by the presence of mucin.
Identifier: DOID:3606
Synonyms: mucinous adenocarcinoma of ovary; mucinous carcinoma of ovary
Parent terms: is a mucinous adenocarcinoma; is a ovary adenocarcinoma
